Organism: Rattus norvegicus
Source: Gene Ontology annotations
Aspect: molecular function
Evidence codes: EXP inferred from experiment; IBA biological aspect of ancestor; IDA direct assay; IEA electronic annotation; ISO sequence orthology; ISS sequence or structural similarity

Genes annotated directly (7):
- Slc6a20a (solute carrier family 6 member 20a): enables, IDA (has input L-proline) PMID:15632147; ISS; IBA; ISO
- Slc6a20b (solute carrier family 6 member 20b): enables, IDA (has input L-proline) PMID:15632147; ISS; IBA; ISO
- Slc6a15 (solute carrier family 6 member 15): enables, ISS; IBA; IEA; ISO
- Slc38a4 (solute carrier family 38, member 4): enables, EXP PMID:11118514
- Slc38a2 (solute carrier family 38, member 2): enables, EXP PMID:10747860; EXP PMID:10859363; IDA PMID:11716780; EXP PMID:11756489
- Slc6a7 (solute carrier family 6 member 7): enables, IDA PMID:10414958; ISS; IBA; ISO
- Slc38a1 (solute carrier family 38, member 1): enables, IDA PMID:11692272; EXP PMID:12684517

GO term: proline:sodium symporter activity
Enables the transfer of a solute or solutes from one side of a membrane to the other according to the reaction: proline(out) + Na+(out) = proline(in) + Na+(in).
Identifier: GO:0005298
Synonyms: sodium/proline symporter activity
Parent terms: is a amino acid:sodium symporter activity; is a organic acid:sodium symporter activity; is a carboxylic acid transmembrane transporter activity
